Phenotype: muscle cell of abdominal 1 ventral oblique muscle 5
Species: Drosophila melanogaster
Database: FlyBase phenotype annotations (phenotypic class, or the anatomical structure affected)
Description: Any muscle cell (FBbt:00005074) that is part of some abdominal 1 ventral oblique muscle 5 (FBbt:00058490).
Identifier: FBbt:00000669
Synonyms: A1 VO5 cell
Parent terms: is a muscle cell of ventral oblique muscle 5; part of abdominal 1 ventral oblique muscle 5

Genes whose perturbation gives this phenotype (1):
- LanA (Laminin A): LanA<9-32> (embryonic stage) PMID:7781902
